Compound: Pevonedistat
Species: Homo sapiens
Database: DSigDB
Evidence: ChEMBL activity

Targets (2):
- SAE1 (SUMO1 activating enzyme subunit 1)
- UBA2 (ubiquitin like modifier activating enzyme 2)
